NSR1
Saccharomyces cerevisiae, YeastEnrichr library PPI Hubs BioGRID 2018

Set type: interaction partners of the named gene

Genes (74):
- AKL1 (serine/threonine protein kinase AKL1)
- ATG1 (serine/threonine protein kinase ATG1)
- CBC2 (nuclear cap-binding protein subunit CBC2)
- CBF5 (pseudouridine synthase CBF5)
- CDC28 (cyclin-dependent serine/threonine-protein kinase CDC28)
- CMK1 (calmodulin-dependent protein kinase CMK1)
- CMK2 (calmodulin-dependent protein kinase CMK2)
- CRM1 (exportin CRM1)
- DBP2 (DEAD-box ATP-dependent RNA helicase DBP2)
- DBP3 (RNA-dependent ATPase DBP3)
- DED1 (DEAD-box ATP-dependent RNA helicase DED1)
- DHH1 (DExD/H-box ATP-dependent RNA helicase DHH1)
- DSN1 (MIND complex subunit DSN1)
- EFG1 (Efg1p)
- ERV14 (cornichon family protein)
- ESF1 (pre-rRNA-processing protein ESF1)
- FIN1 (Fin1p)
- GAR1 (H/ACA snoRNP pseudouridylase subunit GAR1)
- HMT1 (protein-arginine omega-N methyltransferase HMT1)
- HOG1 (mitogen-activated protein kinase HOG1)
- HOT1 (Hot1p)
- HSP104 (chaperone ATPase HSP104)
- HSP82 (Hsp90 family chaperone HSP82)
- HTA2 (histone H2A)
- IRC20 (E3 ubiquitin-protein ligase IRC20)
- LAS1 (rRNA-processing protein LAS1)
- LOC1 (Loc1p)
- MAK21 (RNA-binding ribosome biosynthesis protein MAK21)
- MLP2 (Mlp2p)
- MMS22 (Mms22p)
- NAF1 (RNA-binding snoRNP assembly protein)
- NOC4 (ribosome biosynthesis protein NOC4)
- NOP1 (rRNA methyltransferase NOP1)
- NOP15 (rRNA-binding ribosome biosynthesis protein NOP15)
- NOP4 (mRNA-binding ribosome biosynthesis protein NOP4)
- NOP56 (snoRNP complex protein NOP56)
- NOP58 (RNA-processing protein NOP58)
- NOP9 (RNA-binding RNA processing protein NOP9)
- NPL3 (mRNA-binding protein NPL3)
- NSR1 (Nsr1p)
- ORC1 (origin recognition complex subunit 1)
- PAB1 (polyadenylate-binding protein)
- PHO4 (phosphate-sensing transcription factor PHO4)
- PRP43 (DEAH-box ATP-dependent RNA helicase PRP43)
- PTK2 (protein kinase PTK2)
- PUF2 (Puf2p)
- RLP7 (Rlp7p)
- RPA135 (DNA-directed RNA polymerase I core subunit RPA135)
- RPC82 (DNA-directed RNA polymerase III subunit C82)
- RPT5 (proteasome regulatory particle base subunit RPT5)
- RRP5 (Rrp5p)
- RTC1 (Rtc1p)
- RVS167 (amphiphysin)
- SAM50 (SAM complex subunit SAM50)
- SBP1 (Sbp1p)
- SDS22 (type 1 protein phosphatase-activating protein SDS22)
- SEN1 (DNA/RNA helicase SEN1)
- SEPT6
- SGF29 (Sgf29p)
- SPB4 (ATP-dependent RNA helicase SPB4)
- SSA1 (Hsp70 family ATPase SSA1)
- SSB1 (Hsp70 family ATPase SSB1)
- STE20 (mitogen-activated protein kinase kinase kinase kinase STE20)
- SUI3 (translation initiation factor eIF2 subunit beta)
- SWE1 (tyrosine protein kinase SWE1)
- TOM1 (E3 ubiquitin-protein ligase TOM1)
- TOP1 (DNA topoisomerase 1)
- TPK1 (cAMP-dependent protein kinase catalytic subunit TPK1)
- UBP10 (ubiquitin-specific protease UBP10)
- UBP3 (mRNA-binding ubiquitin-specific protease UBP3)
- URB1 (Urb1p)
- VIP1 (inositol polyphosphate kinase VIP1)
- YCK1 (serine/threonine protein kinase YCK1)
- YCK2 (serine/threonine protein kinase YCK2)
